Organism: Homo sapiens
Source: Enrichr library Rare Diseases GeneRIF ARCHS4 Predictions
Set type: genes associated with a disease
Resource: https://www.ncbi.nlm.nih.gov/gene/about-generif

Genes (200):
APOL6, USP12, RAB35, SIK3, ZMIZ2, PPP1R9B, FAM168B, LRRK2, HUWE1, NOP9, UBR4, GAK, ZNF592, TCF20, YWHAG, SPTAN1, TLR4, SPTBN1, VPS13D, ARF3, GAB2, MPRIP, PI4KA, NCF2, MGRN1,
HTT, OGFR, SUPT6H, USP24, SEC16A, ADD1, CMTR1, UPF1, SEC14L1, TRRAP, N4BP1, TECPR2, TMEM63B, FURIN, GNB1, BLTP1, TOM1L2, EPB41L3, SRRM2, PFKFB3, ELL, ATXN7L3, HCK, NIBAN1, PARP14,
MEF2D, HERC1, NOTCH2, KDM2A, MYCBP2, GBF1, LMTK2, SH3BP5L, NACC2, ARHGAP35, ABR, ARAP1, DMXL2, PREX1, GRINA, MINK1, EP300, FAM168A, HECTD4, SMCR8, WNK1, TOLLIP, BLTP2, WDR26, TRIP12,
PPP1R12C, PAFAH1B1, KDM7A, MTMR10, LYN, CAMTA2, TFE3, IQSEC1, RASSF2, TNIP1, CFLAR, MADD, MYO9B, PLXNC1, KDM6B, RALGAPB, EHBP1L1, SLC6A6, SMCHD1, RNF169, MED13L, CIC, ZFYVE26, DYNC1H1, ERBIN,
ZSWIM8, ATP6V1B2, ZNF646, KLF13, CREBBP, ZNF710, BACH1, MYH9, TLR2, MARK2, TLN1, SBF1, CHST15, SORL1, NUMA1, KDM5C, DNAJB2, TEP1, RALGDS, DENND5A, NIN, PSAP, MACF1, ZER1, STK40,
FOXO4, STRN, ACSL1, RNF213, RAB5B, RXRA, GAS7, AFF4, MYO5A, TMEM127, SMG1, RNF19B, BCL6, HIVEP2, PNPLA6, WDFY3, TRIM25, DDX17, MAPK8IP3, ADAR, DIP2B, ARHGEF2, NCOR2, TRANK1, SRCAP,
PHRF1, PIP5K1C, TBC1D9B, AGPAT3, ARHGAP26, SBNO2, DNM2, KIAA0513, PRKACA, MARF1, WBP2, TBC1D2B, CHST11, MCL1, SSH2, SIN3B, PPARD, PCNX1, RAPGEF1, WDR81, LYST, PICALM, PLEKHM2, TRAPPC10, AQP9,
NAMPT, ANAPC2, PPP3R1, ZDHHC5, OGFRL1, DOCK4, PTPRJ, B4GALT5, TLR8, TGOLN2, DNAJC5, SLC36A1, CAMKK2, ABHD2, MAPKAPK2, ARHGEF11, TOM1, WDTC1, SIRPA, PACSIN2, FOSL2, IGF2R, TAOK2, CDC42BPB, USP19

Gene set: Juvenile Huntington disease
